preribosome
Aspergillus nidulans FGSC A4, Gene Ontology annotations

Any complex of pre-rRNAs, ribosomal proteins, and associated proteins formed during ribosome biogenesis.

Identifier: GO:0030684
Parent terms: is a ribonucleoprotein complex
Child terms with annotated genes: 90S preribosome (33); preribosome, large subunit precursor (27); preribosome, small subunit precursor (16); small-subunit processome (47)
Aspect: cellular component
Evidence codes: IBA biological aspect of ancestor; IEA electronic annotation

Genes annotated directly (1):
- mrh4 (ATP-dependent RNA helicase): part of, IBA

Genes annotated directly: part of, IEA (20):
ANIA_00570, ANIA_01166, ANIA_01215, ANIA_01228, ANIA_02301, ANIA_03427, ANIA_04560, ANIA_05014, ANIA_05520, ANIA_05865, ANIA_06612, ANIA_06902, ANIA_07003, ANIA_08491, ANIA_10055, ANIA_10681, has1, spb1, tif6, ytm1

Further genes annotated to more specific terms (80):
- ANIA_00074 (EBP2 family rRNA-processing protein)
- ANIA_00124 (protein kinase RIO2)
- ANIA_00247 (ribosome biosynthesis protein KRE33)
- ANIA_00305 (snoRNA-binding rRNA-processing protein DIP2)
- ANIA_00350 (FAM207/SLX9 family protein)
- ANIA_00475 (UTP14 family protein)
- ANIA_00647 (snoRNA-binding rRNA-processing protein IMP4)
- ANIA_00745 (rRNA 2'-O-methyltransferase fibrillarin family protein)
- ANIA_00796 (rRNA-processing protein UTP11)
- ANIA_00946 (mRNA-binding ribosome synthesis protein NOC2)
- ANIA_01164 (rRNA-processing protein SAS10)
- ANIA_01175 (ribosomal RNA processing 1 family protein)
- ANIA_01272 (casein kinase II subunit beta family protein)
- ANIA_01319 (uncharacterized protein)
- ANIA_01434 (snoRNA-binding rRNA-processing protein NOP14)
- ANIA_01474 (rRNA-processing endoribonuclease)
- ANIA_01666 (putative GTPase NOG2)
- ANIA_01875 (putative C2H2 finger domain protein)
- ANIA_01983 (uncharacterized protein)
- ANIA_02077 (ribosome biosynthesis protein ENP2)
- ANIA_02147 (protein rrp5)
- ANIA_02262 (ribosome biogenesis protein LTV1)
- ANIA_02759 (18S rRNA pseudouridine methyltransferase)
- ANIA_03038 (rRNA 2'-O-methyltransferase fibrillarin-like protein)
- ANIA_03313 (dimethyladenosine transferase)
- ANIA_03413 (40S ribosomal protein uS5)
- ANIA_03455 (rRNA-processing protein UTP22)
- ANIA_03938 (putative HEAT repeat protein (DRIM))
- ANIA_04065 (KRI1 family protein)
- ANIA_04087 (ribosomal 40S subunit protein S3)
- ANIA_04226 (rRNA-processing protein SOF1)
- ANIA_04232 (Brix domain-containing protein)
- ANIA_04298 (rRNA-processing protein MPP10)
- ANIA_04456 (ribosomal RNA-processing protein RRP9)
- ANIA_04460 (U3 snoRNA-associated protein UTP13)
- ANIA_04916 (ribosomal 40S subunit protein S7)
- ANIA_05010 (snoRNA-binding rRNA-processing protein UTP6)
- ANIA_05871 (25S rRNA (adenine645-N1)-methyltransferase)
- ANIA_05875 (ribosome biosynthesis protein KRR1)
- ANIA_06171 (snoRNA-binding rRNA-processing protein IMP3)
- ANIA_06265 (WDR46/Utp7 family WD40 repeat domain-containing protein)
- ANIA_06266 (small subunit rRNA maturation protein TSR1)
- ANIA_06334 (GTPase BMS1)
- ANIA_06363 (protein kinase RIO1)
- ANIA_06585 (ATP-dependent RNA helicase ECM16)
- ANIA_06679 (ribosomal 40S subunit protein S13)
- ANIA_07458 (WD40 repeat domain-containing protein)
- ANIA_08073 (rRNA (cytosine-C5-)-methyltransferase NOP2)
- ANIA_08183 (snoRNA-binding rRNA-processing protein PWP2)
- ANIA_08253 (rRNA-binding endoribonuclease)
- ANIA_08293 (rRNA-processing protein UTP21)
- ANIA_08834 (rRNA-binding ribosome biosynthesis protein RPF1)
- ANIA_09398 (snoRNA-binding rRNA-processing protein ENP1)
- ANIA_10052 (rRNA-binding ribosome biosynthesis protein UTP23)
- ANIA_10200 (rRNA-binding ribosome biosynthesis protein RPF2)
- ANIA_10232 (BUD22 family protein)
- ANIA_10546 (casein kinase II subunit beta)
- ANIA_10865 (rRNA-processing FCF1 family protein)
- ANIA_11162 (WD repeat protein)
- bfr2
- dbp10
- dbp4 (RNA-dependent ATPase HCA4)
- drs1 (putative ATP-dependent RNA helicase DRS1)
- erb1 (ribosome biogenesis protein ERB1)
- lcp5 (small subunit rRNA maturation protein LCP5)
- loc1 (protein loc1)
- mrd1 (RNA-binding ribosome biosynthesis protein MRD1)
- noc4 (ribosome biosynthesis protein NOC4)
- nop16
- nop58 (RNA-processing protein NOP58)
- nop7 (mRNA-binding ribosome synthesis protein NOP7)
- nop9 (RNA-binding RNA processing protein NOP9)
- nsa2
- pno1
- rrp36 (rRNA-processing protein rrp36)
- sik1 (snoRNP complex protein NOP56)
- spb4 (putative ATP-dependent RNA helicase spb4)
- ura7 (small subunit rRNA maturation protein UTP4)
- utp10 (snoRNA-binding rRNA-processing protein UTP10)
- utp25
